Organism: Homo sapiens
Source: Human Phenotype Ontology gene annotations

Genes with this phenotype in their diseases (4):
- CHD7 (chromodomain helicase DNA binding protein 7): CHARGE syndrome (OMIM:214800, 1/3)
- MAP3K7 (mitogen-activated protein kinase kinase kinase 7): cardiospondylocarpofacial syndrome (OMIM:157800, 1/1)
- MYRF (myelin regulatory factor): cardiac-urogenital syndrome (OMIM:618280)
- FOXF1 (forkhead box F1): alveolar capillary dysplasia with misalignment of pulmonary veins (OMIM:265380, 1/37)

Phenotype: Dysplastic tricuspid valve
A congenital malformation of the tricuspid valve characterized by leaflet deformation.
Identifier: HP:0030732
Synonyms: Tricuspid valve dysplasia
Parent terms: is a Abnormal tricuspid valve morphology
